Signaling To ERKs R-HSA-187687
Homo sapiens, Enrichr library Reactome 2022

Set type: genes taking part in a curated pathway
Resource: https://reactome.org/download-data

Genes (33):
- BCL11B (BCL11 transcription factor B)
- BRAF (B-Raf proto-oncogene, serine/threonine kinase)
- CRK (CRK proto-oncogene, adaptor protein)
- CRKL (CRK like proto-oncogene, adaptor protein)
- FRS2 (fibroblast growth factor receptor substrate 2)
- GRB2 (growth factor receptor bound protein 2)
- HRAS (HRas proto-oncogene, GTPase)
- KIDINS220 (kinase D interacting substrate 220)
- MAP2K1 (mitogen-activated protein kinase kinase 1)
- MAP2K2 (mitogen-activated protein kinase kinase 2)
- MAPK1 (mitogen-activated protein kinase 1)
- MAPK11 (mitogen-activated protein kinase 11)
- MAPK12 (mitogen-activated protein kinase 12)
- MAPK13 (mitogen-activated protein kinase 13)
- MAPK14 (mitogen-activated protein kinase 14)
- MAPK3 (mitogen-activated protein kinase 3)
- MAPKAPK2 (MAPK activated protein kinase 2)
- MAPKAPK3 (MAPK activated protein kinase 3)
- NGF (nerve growth factor)
- NRAS (NRAS proto-oncogene, GTPase)
- NTRK1 (neurotrophic receptor tyrosine kinase 1)
- RALA (RAS like proto-oncogene A)
- RALB (RAS like proto-oncogene B)
- RALGDS (ral guanine nucleotide dissociation stimulator)
- RAP1A (RAP1A, member of RAS oncogene family)
- RAPGEF1 (Rap guanine nucleotide exchange factor 1)
- RIT2 (Ras like without CAAX 2)
- SHC1 (SHC adaptor protein 1)
- SHC2 (SHC adaptor protein 2)
- SHC3 (SHC adaptor protein 3)
- SOS1 (SOS Ras/Rac guanine nucleotide exchange factor 1)
- SRC (SRC proto-oncogene, non-receptor tyrosine kinase)
- YWHAB (tyrosine 3-monooxygenase/tryptophan 5-monooxygenase activation protein beta)
